Golgi cisterna
Canis lupus familiaris, Gene Ontology annotations

Any of the thin, flattened membrane-bounded compartments that form the central portion of the Golgi complex.

Identifier: GO:0031985
Synonyms: Golgi apparatus cisterna
Parent terms: is a Golgi apparatus subcompartment; part of Golgi stack
Child terms with annotated genes: Golgi cis cisterna (7); Golgi trans cisterna (2); Golgi medial cisterna (4); Golgi cisterna membrane (54)
Aspect: cellular component
Evidence codes: IBA biological aspect of ancestor; IEA electronic annotation

Genes annotated directly (2):
- GOLGA5 (golgin A5): is active in, IBA | located in, IEA
- RAB30 (RAB30, member RAS oncogene family): is active in, IBA | located in, IEA

Genes annotated directly: located in, IEA (6):
- A0A8I3MNU4
- GCNT1 (glucosaminyl (N-acetyl) transferase 1)
- GOLPH3 (golgi phosphoprotein 3)
- GOLPH3L (golgi phosphoprotein 3 like)
- SORL1 (sortilin related receptor 1)
- STX16 (syntaxin 16)

Further genes annotated to more specific terms (58):
UXS1, B3GALT6, ST6GAL1, SMPD3, GBF1, HID1, INPP5E, LOC476397, TMEM115, B4GALT7, GALNT2, FUT7, GAL3ST3, B4GALT2, FUT4, CSGALNACT1, GAL3ST4, ATP2C1, HACE1, GALNT13, CHPF, TMEM87B, FUT5, SLC30A7, GALNT1,
FUT2B, CSGALNACT2, B4GALT4, B4GALNT3, ST3GAL1, HSPE1, SLC30A5, GOSR1, ST3GAL2, GPR89A, FUT2, SAR1B, CHSY1, XYLT1, B4GALT3, SCFD1, CHPF2, NSG1, SORT1, FUT8, B4GALT6, PSENEN, GOLGA2, ST6GAL2, SAR1A,
ST3GAL3, B4GALT5, B4GALNT4, NECAB3, CHSY3, TMEM87A, GGTA1, ST3GAL4
